ZNF675 (zinc finger protein 675)
Homo sapiens, ChEA3 tissue library, colon

Content: genes co-expressed with the factor in samples of this tissue

Co-expressed genes (300):
SSTR2 ZNF891 ZSCAN30 CACNA1A ZNF774 PCDHA4 ZNF527 CLN5 PGBD4 MCF2L2 GTF2IP7 PLEKHA5 ZNF493 CCDC144A GLB1L3 ZNF445 CCDC122 USP8 TOGARAM2 TCTN1 CYB5R5 FAM228B HTN3 ZNF562 RP5-1000K24.2
ZNF26 ADAM32 GYG2P1 ZFP14 TCF23 HTN1 C2orf92 SLC7A14 ZNF667 KLRD1 INTU NANOG MORN3 ZKSCAN3 SLC1A6 SRD5A1 CYP4F8 KCNB1 ZNF382 YWHAQP5 CFAP251 FAM227A TCAF2 ZNF225 RP11-169L17.3
FGF13 TRMT9B ZNF480 TMEM213 MTO1 SLITRK5 CFAP107 FAM47E TMC2 NOS2P3 LCLAT1 CFAP69 SPATA6L ZYG11A SAG KIF6 CEP43 GALR1 HNRNPA1P54 FBXO15 RP11-58E21.1 POU5F2 RP11-307A17.2 OLA1P3 TTC7B
ZNF383 EYS RP11-586D19.1 C2CD3 KIR3DX1 EFCAB6 CCL16 KYNU ZFP42 CFAP221 ZNF626 SPTLC3 SLC19A4P ASB3 RBM22P2 TEX9 ZNF765 LDHAL6CP ZC3H11D ZNF268 SCRG1 PPP5D1P ZNF333 CCDC125 SLC36A2
PKD1L2 SLC35E3 ZBTB8B MGAT4C ZNF813 FRK PARP15 DRC8 ASB18 PDE11A VWA5B1 MYLK3 WTIP RP11-646I6.3 CSMD3 CACNG8 OPRM1 MAGI2 SEC14L6 PLEKHA1 PUS7L ZNF826P TTC34 FTO ZNF419
AP4S1 SRGAP1 FAM241A PLEKHD1 ERVW-1 FRRS1L PDE6A ADGRD2 AP002962.1 SHISA9 L2HGDH KCNG4 CSPG4P12 CPAMD8 SCAND2P ORC4 CFAP74 P2RX5-TAX1BP3 RPS6KA5 TMEM192 NXNL2 ZNF716 ARHGAP28 SLFN12L ACBD7
CA5B PLA2G2C ADAMTS16 CRPPA CCDC144BP TPTE2P2 SCD5 NFX1 AC073333.1 SFXN2 RP11-386I23.1 ORC6 ZNF780A CCDC38 PDE4DIP CCDC30 LINC02898 GLIPR1L2 UNC13C KCNV1 RAD51D RP11-484L7.2 CYP1A2 SLC47A1 TSPAN10
RP11-111M22.2 RILPL1 ASPA CFLAR KLF8 ADCY2 NEK5 WDPCP CYP46A1 ZNF470 CASP14 RSKR KCNA7 MYO15A BSND MTRFR CACNB4 CYSLTR1 ZNF850 FAM221A AP006285.1 AP006285.2 RP11-453N18.1 CCDC169 RP11-624J6.2
TMEM78 DENND2C GPR137C CTB-167G5.6 ZNF611 DMAC2L CNR2 MIPOL1 ZNF37BP ZNF280D ZNF788P PGBD2 CTD-2311M21.2 RPAP2 AKR1B15 ZNF385C CHRNB4 AP003068.18 ZNF506 ZDHHC15 TPH2 TRAPPC3L TMEM68 TMPRSS11B CEACAM22P
WHAMMP3 POTEC TIGD1 LLNLF-187D8.1 C2orf81 DYNAP NWD1 FAM186A WHAMMP2 TNFRSF9 CNDP1 TEX35 KIAA2012 PNLIPRP1 RP11-809N15.3 CFAP92 KAT7 XKR5 ZNF713 CYP17A1 HTRA4 SLC24A2 RHD IQCF3 C8orf34
ANKRD20A3P SLC16A10 UNC80 NPFFR1 MPV17L ANKRD20A19P C12orf60 AC008072.1 CDKL5 DRAXIN ZNF19 TECRL ZNF793 CTD-2554C21.2 ARHGAP22 ATXN3 RP11-99A14.1 ZNF8 DELEC1 ZNF670-ZNF695 XRCC2 ZNF101 ACOXL HELB ZNF99
GNRHR2 CTCFL SZT2 OR11A1 TMEM212 SLC36A3 RP11-583F2.1 PXMP4 KIN PRDM5 AC110926.4 EPPIN AL023806.1 GRM1 NKAP SLC4A8 RP11-402K9.1 SMAD2 AC009060.1 TBC1D7 FAM153CP SV2B BEND2 ANKRD20A8P GSG1
